# BL2030 (RFWD2)

Organism: Homo sapiens
Source: Harmonizome dataset NURSA Protein Complexes
Set type: protein complex
Association: protein-protein complex associations by identification of protein in complex recovered using IP-MS
Measurement: protein complex by immuno-precipitation followed by mass spectrometry

Genes (311):
A2ML1, ABCF2, ACTA1, ACTB, ACTBL2, ACTC1, ACTG1, ACTG2, ACTL6A, ACTN3, ACTN4, AHNAK, ALDOA, ANLN, ANXA1, ANXA2, AP1G1, AP2B1, APOD, BAG3, BAG6, BCLAF3, CACYBP, CAD, CAMSAP2,
CAPNS1, CAPRIN1, CCAR2, CCT2, CCT3, CCT4, CCT5, CCT6A, CCT7, CCT8, CKAP5, CLASP1, CLASP2, CLCF1, CLINT1, CLTC, CNOT1, CNOT10, CNOT12, CNOT2, CNOT3, CNOT7, CNOT9, COP1, COPZ1,
CPS1, CRBN, CSTA, CTNND1, CTSD, DCD, DDB1, DDX17, DDX19A, DDX39A, DDX3Y, DDX5, DDX52, DIAPH1, DIAPH3, DLAT, DNM2, DOCK3, DSG1, DSP, DYNC1H1, EEF1A1, EEF1A2, EEF1G, EEF2,
EFHD2, EHD4, EIF2S3, EIF4A1, EIF4A2, EIF4A3, EIF4G1, EMILIN1, ENO1, EPRS1, ERH, ETS2, EXOSC10, FASN, FHL3, FLNA, FLNB, FRA10AC1, FSCN1, GAB1, GAPDH, GAPVD1, GCN1, GOLGA4, GPI,
GTF2I, H1-3, H2AZ2, H2BC10, HCFC1, HDAC1, HDAC2, HDLBP, HLTF, HMG20B, HNRNPK, HNRNPM, HNRNPU, HRNR, HSP90AA1, HSP90AB1, HSP90B1, HSPA1A, HSPA1B, HSPA1L, HSPA2, HSPA4, HSPA5, HSPA6, HSPA8,
HSPB1, HSPD1, IARS1, INF2, IPO9, IQGAP1, JUP, KARS1, KCNAB2, KDM1A, KIF11, KIF14, KIF23, KIF2C, KPNA2, KPNB1, LARS1, LMNA, LRRC10, LRRC40, LYZ, MAGED2, MATR3, MDC1, MED15,
MKI67, MSH6, MTA2, MTMR7, MVP, MYH14, MYH9, MYL12B, MYL6, MYO18A, MYO1E, MYO1F, MYO6, NACA, NCAPD2, NDRG1, NIBAN2, NPM1, NPTX1, NUDC, NUMA1, OXSR1, PARP1, PATL1, PAWR,
PCBP1, PCBP2, PCBP3, PCMT1, PCMTD1, PDCD4, PDCD6IP, PDXDC1, PFKL, PFKP, PGK1, PHF21A, PHGDH, PIK3AP1, PKM, PLA2G4A, PLEC, PLIN3, PLOD1, PLOD2, PLOD3, PM20D1, POLD1, POLDIP3, PPP1CB,
PPP1R12A, PRDX1, PRDX6, PRKDC, PRPH, PRRC2C, PSMA4, PSMC6, PSME3, PTBP1, PUF60, PUM1, RAB37, RACGAP1, RARS1, RBBP4, RBM14, RCOR1, RFC2, RFC3, RFC4, RFC5, RIF1, RMI2, RPL10A,
RPL11, RPL14, RPL18, RPL31, RPL7, RPL7A, RPL8, RPLP0, RPLP1, RPLP2, RPS27A, RPS3, RPS4X, RPS8, RRM2, RRN3, RUVBL1, RUVBL2, S100A7, S100A7A, S100A8, S100A9, SBNO1, SEC16A, SEPTIN2,
SEPTIN9, SERPINA3, SERPINB12, SERPINB13, SERPINB3, SERPINB4, SF3B3, SMC2, SMC3, SMC4, SPAG5, SPTAN1, SPTY2D1, SQSTM1, SRGAP2, SRP14, STIP1, STK40, TARDBP, TCOF1, TCP1, TFG, TGM1, TKT, TNPO2,
TOP1, TOP2A, TOP3A, TPI1, TPM2, TPM3, TPM4, TRIB1, TRIM11, TRIM28, TRIP13, TUBA1B, TUBA1C, TUBA3E, TUBA4A, TUBAL3, TUBB, TUBB2A, TUBB4B, TUBB6, TUBB7P, UBA1, UBA5, UBA52, UBQLN1,
USO1, VIM, WASHC5, WDCP, WNK1, WRNIP1, XPO1, XRCC5, XRCC6, YWHAB, YWHAE
